Organism: Danio rerio
Source: Gene Ontology annotations
Aspect: molecular function
Further genes annotated only to more specific terms: 434
Evidence codes: IBA biological aspect of ancestor; IDA direct assay; IEA electronic annotation; IGI genetic interaction; IMP mutant phenotype; IPI physical interaction; ISS sequence or structural similarity; NAS non-traceable author statement

Genes annotated directly (49):
- meox1 (mesenchyme homeobox 1): enables, IDA PMID:25119043; IEA
- e2f8: enables, IMP PMID:22903062; IEA
- esrra (estrogen related receptor alpha): enables, IDA PMID:15088146; IEA
- smad1 (SMAD family member 1): enables, NAS PMID:10590480
- sp1: enables, IDA PMID:21040790
- hnf4a (hepatocyte nuclear factor 4, alpha): enables, IGI with ZFIN:ZDB-GENO-171107-21 PMID:28385711; IGI with ZFIN:ZDB-GENO-171107-22 PMID:28385711; IEA
- foxd3 (forkhead box D3): enables, IDA PMID:16386728; IEA
- vdrb (vitamin D receptor b): contributes to, IDA PMID:25279795 | enables, IEA
- e2f5: enables, IDA (has input dmc1) PMID:32196499
- sox1a: contributes to, IDA PMID:16408288
- ets1: enables, IMP PMID:15893977; IEA
- runx2b: enables, IDA PMID:16007341; IEA; ISS PMID:15261836
- si:ch73-382f3.1 (si:ch73-382f3.1): enables, IBA; IEA
- pou5f3: enables, IGI with sox32 PMID:14723850; IEA
- prdm10 (PR domain containing 10): enables, ISS; IBA
- nr1h3 (nuclear receptor subfamily 1, group H, member 3): enables, IDA PMID:18297735; IEA
- zgpat (zinc finger, CCCH-type with G patch domain): enables, ISS
- vdra (vitamin D receptor a): contributes to, IDA PMID:25279795 | enables, IEA
- med12 (mediator complex subunit 12): enables, IGI with her5, ZFIN:ZDB-MRPHLNO-080819-1 PMID:18394596
- smad2 (SMAD family member 2): enables, NAS PMID:10767528
- nr5a2 (nuclear receptor subfamily 5, group A, member 2): enables, IDA PMID:14517294; IEA
- sox2: contributes to, IDA PMID:16408288
- foxn4 (forkhead box N4): enables, IDA PMID:18347092; IEA; IBA
- tbx5a: enables, IDA PMID:18347092; IDA (occurs in nucleus) PMID:24430697; IEA
- stat5a (signal transducer and activator of transcription 5a): enables, IDA PMID:29246863; IEA
- olig1: enables, IDA PMID:18160645
- e2f7: enables, IMP PMID:22903062; IEA
- ptf1a: enables, IGI with UniProtKB:P15923 PMID:15183727; IPI with ppdpfa (has input ppdpfa) PMID:19067490
- rxrga (retinoid x receptor, gamma a): enables, IDA PMID:7565671; IEA
- esrrd (estrogen-related receptor delta): enables, IDA PMID:15088146; IEA
- klf1: enables, IDA PMID:18941117
- sox19b: contributes to, IDA PMID:16408288
- hnf1ba (HNF1 homeobox Ba): enables, ISS PMID:15302404
- sox19a: contributes to, IDA PMID:16408288
- smad5 (SMAD family member 5): enables, NAS PMID:10590480
- arnt2 (aryl hydrocarbon receptor nuclear translocator 2): enables, IDA PMID:11072074; IEA
- mafk: contributes to, IGI with nfe2l2a PMID:15207702 | enables, IEA
- sox3: contributes to, IDA PMID:16408288
- pax2a (paired box 2a): enables, NAS PMID:9671579
- sox1b: contributes to, IDA PMID:16408288
- mafga: contributes to, IGI with nfe2l2a PMID:15207702 | enables, IEA
- zbtb24 (zinc finger and BTB domain containing 24): enables, NAS PMID:15526281
- ascl1b: enables, NAS PMID:12524185; IEA
- zbtb4 (zinc finger and BTB domain containing 4): enables, IPI with wnt8a (has input wnt8a) PMID:20978132
- esrrga (estrogen related receptor gamma a): enables, IDA PMID:15088146; IEA
- npas4l (neuronal PAS domain protein 4 like): enables, IMP PMID:27411634
- prdm1c (PR domain containing 1c, with ZNF domain): enables, IBA; IEA
- lhx1a (LIM homeobox 1a): enables, ISS
- tp53 (tumor protein p53): enables, IDA PMID:25698579; IEA

Genes annotated directly: enables, IBA (56):
- bcl11ab
- bcl11ba
- bcl11bb
- cdx4 (caudal type homeobox 4)
- fezf1 (FEZ family zinc finger 1)
- gpbp1l1 (GC-rich promoter binding protein 1 like 1)
- gtf2ird1 (GTF2I repeat domain containing 1)
- hoxa9a (homeobox A9a)
- hoxa9b (homeobox A9b)
- hoxb9a (homeobox B9a)
- hoxc9a (homeobox C9a)
- hoxd9a (homeobox D9a)
- ikzf4 (IKAROS family zinc finger 4)
- ikzf5 (IKAROS family zinc finger 5)
- max (myc associated factor X)
- prdm5 (PR domain containing 5)
- si:cabz01032474.1 (si:cabz01032474.1)
- si:cabz01063885.1 (si:cabz01063885.1)
- si:ch211-284e13.5 (si:ch211-284e13.5)
- si:ch211-86h15.1 (si:ch211-86h15.1)
- si:ch73-109d9.2 (si:ch73-109d9.2)
- si:dkey-154p10.3 (si:dkey-154p10.3)
- si:dkey-228b2.6 (si:dkey-228b2.6)
- si:dkeyp-121d2.7 (si:dkeyp-121d2.7)
- si:dkeyp-84f3.5 (si:dkeyp-84f3.5)
- thap1 (THAP domain containing, apoptosis associated protein 1)
- vezf1a (vascular endothelial zinc finger 1a)
- wu:fj13e08 (wu:fj13e08)
- zfp64 (zinc finger protein 64 homolog (mouse))
- zgc:101562 (zgc:101562)
- zgc:113030 (zgc:113030)
- zgc:113372 (zgc:113372)
- zgc:174653 (zgc:174653)
- zgc:174703 (zgc:174703)
- zmp:0000001003 (zmp:0000001003)
- znf1186 (zinc finger protein 1186)
- znf142 (zinc finger protein 142)
- znf148 (zinc finger protein 148)
- znf296 (zinc finger protein 296)
- znf335 (zinc finger protein 335)
- znf367 (zinc finger protein 367)
- znf384b (zinc finger protein 384 b)
- znf395a (zinc finger protein 395a)
- znf451 (zinc finger protein 451)
- znf462 (zinc finger protein 462)
- znf513a (zinc finger protein 513a)
- znf513b (zinc finger protein 513b)
- znf692 (zinc finger protein 692)
- znf704 (zinc finger protein 704)
- znf710a (zinc finger protein 710a)
- znf740b (zinc finger protein 740b)
- znf821 (zinc finger protein 821)
- znf827 (zinc finger protein 827)
- znf865 (zinc finger protein 865)
- znf982 (zinc finger protein 982)
- zup1 (zinc finger containing ubiquitin peptidase 1)

Genes annotated directly: enables, IEA (333):
bach1a, rreb1a, zgc:113364, usf2, tbx16l, bach2b, carf, relb, prrc2b, nfatc3b, tbxtb, si:rp71-45k5.2, stat6, nfkb1, cebp1, nfic, nr4a3, pitx2, tefb, bach2a, hoxc8a, otx2a, thrab, foxf1, hoxc1a,
nr2f1a, jdp2b, crebl2, elf3, nobox, nr2f5, rfx6, nfil3-4, tbx1, tbx3a, myclb, foxk2b, otx2b, clockb, etv4, mgmt, jdp2a, tp63, raraa, tbr1a, nfya, rxraa, hsf5, esr1, irf6,
foxi3a, tefa, nrf1, pou3f3a, fosb, pou2f2b, clocka, hoxa2b, hoxb8a, stat3, si:dkey-31c13.1, si:dkey-18a10.3, creb3l2, satb1b, ebf1a, foxp3a, stat4, foxe1, foxo1a, nfat5b, hoxc6b, elk1, stat5b, tbx6, elk4,
tead1b, elf2b, rreb1b, pou2f1b, foxf2b, creb5a, crebrf, zgc:158320, ehf, creb3l4, esr2b, mtf1, hoxb4a, hoxb5a, si:ch211-153j24.3, tlx3b, ebf3a, nr2f1b, usf1, hif1al, si:dkey-172o19.2, tbx19, hoxa5a, foxp1a, etv5a,
mafaa, gata1b, atf5b, zeb2a, runx3, irf7, nfatc2a, rfx4, rfx7b, nr1d4a, foxa2, tfap2e, foxc1a, bach1b, creb3l3l, nfil3, klf7a, hoxa3a, pou2f3, grhl2a, foxg1c, mntb, zbtb7a, meox2b, npas2,
rela, meox2a, nfil3-3, otx1, hoxb7a, bmal1b, creb3l1, nr1h5, tfcp2l1, fosl2l, hoxb8b, gata3, tlx2, tead4, creb5b, rargb, foxl2b, pbx3a, prdm1b, pparda, tbxta, rxrbb, pitx3, tfcp2, nfatc4,
foxj2, spi1a, esrrb, nfil3-6, foxk2a, rxrgb, spi2, pbx2, june, nfx1, hinfp, creb3l3b, rarga, nr2f2, tfap2d, rfx5, ebf1b, mnta, tfap2b, atf2, hoxb1a, si:ch211-40k21.9, ddit3, irf3, nfatc2b,
etv5b, nr6a1a, crebzf, pbx3b, tlx3a, irf1b, myca, mycb, hoxb3a, creb3l3a, pou3f3b, atf6, msgn1, nr2e3, fli1rs, mafba, tbx3b, spi1b, dbpb, irf4a, irf4b, hoxb5b, foxq2, fosaa, nfixb,
batf2, thrb, pou4f3, tbx15, irf9, helz, creb1b, foxj3, rbpjl, nr6a1b, foxq1b, hlfb, epas1a, cremb, mgaa, bmal2, pparaa, etv6, irf2a, crx, nfixa, pou6f2, esrrgb, tfap2a, irf4l,
hoxb6b, thraa, erg, foxp4, foxq1a, runx1, arnt, pou6f1, mycla, ahr1a, foxp2, foxn2a, foxl3, grhl1, irf5, gata2a, nfyal, hoxc4a, hoxa1a, tbx18, pou3f2b, erfl1, hoxb2a, hoxd4a, stat2,
stat1b, foxd1, foxj1a, elf1, erfl3, grhl3, rorab, eomesa, rxrba, fosl1b, nr2c2, foxp1b, pou3f1, foxd2, rorc, nfia, insm2, tead1a, rfx7a, nfxl1, nr1d2a, mycn, tead3b, satb2, foxj1b,
rarab, tead3a, tbx2b, foxa, tbx2a, rfx3, elk3, rfx1a, ascl1a, jund, nfe2l1b, foxi3b, nfe2, foxh1, hnf4g, tbx22, nfatc3a, spdef, esr2a, foxg1b, pou2f2a, nr1d1, zeb1a, mafa, tbx4,
hoxc5a, fosl1a, foxo1b, fli1, tbx21, pou2f1a, ebf2, foxp3b, sim1a, nr2f6b, irf2b, hoxb1b, crema, ubp1, rorcb, fev, hoxa4a, hoxd3a, hoxb6a, rfx1b, nfe2l3, roraa, nr4a1, pbx1b, nr1i2,
foxo4, nfil3-5, bmal1a, tbx20, mgab, hoxc6a, gata2b, foxc1b

Genes annotated directly: enables, IEA; IBA (8):
atoh8, ches1, foxn2b, foxn3, hsf1, hsf4, myrf, myrfl

Genes annotated directly: enables, IEA; ISS (6):
- atf4a
- batf
- insm1a (INSM transcriptional repressor 1a)
- insm1b (INSM transcriptional repressor 1b)
- rfx2 (regulatory factor X, 2 (influences HLA class II expression))
- rxrab (retinoid x receptor, alpha b)

GO term: DNA-binding transcription factor activity
A transcription regulator activity that modulates transcription of gene sets via selective and non-covalent binding to a specific double-stranded genomic DNA sequence (sometimes referred to as a motif) within a cis-regulatory region. Regulatory regions include promoters (proximal and distal) and enhancers. Genes are transcriptional units, and include bacterial operons.
Identifier: GO:0003700
Synonyms: DNA binding transcription factor activity; gene-specific transcription factor activity; sequence-specific DNA binding transcription factor activity
Parent terms: is a transcription regulator activity
Child terms with annotated genes: DNA-binding transcription factor activity, RNA polymerase II-specific (722); DNA-binding transcription activator activity (54); DNA-binding transcription repressor activity (52); ligand-modulated transcription factor activity (51)
